# CDK12/13-IN-3

Organism: Homo sapiens
Source: Probes & Drugs

Targets (8):
- CCNH (cyclin H): cellular pActivity 6.69
- CCNK (cyclin K): biochemical pActivity 6.97; cellular pActivity 6.97
- CCNT1 (cyclin T1): cellular pActivity 6.19
- CDK12 (cyclin dependent kinase 12): biochemical pActivity 6.97; cellular pActivity 6.97
- CDK13 (cyclin dependent kinase 13): biochemical pActivity 7.1; cellular pActivity 6.96
- CDK7 (cyclin dependent kinase 7): cellular pActivity 6.69
- CDK9 (cyclin dependent kinase 9): cellular pActivity 6.19
- MNAT1 (MNAT1 component of CDK activating kinase): cellular pActivity 6.69
